Set: negative regulation of hemostasis
Species: Homo sapiens
Database: Harmonizome dataset GO Biological Process Annotations 2025
Description: Any process that stops, prevents or reduces the frequency, rate or extent of hemostasis. (Gene Ontology, GO_1900047)
Link: http://amigo.geneontology.org/amigo/term/GO:1900047
Set type: biological process
Association: gene-biological process associations from curated gene annotations
Measurement: association by literature curation

Genes (13):
- ADTRP (androgen dependent TFPI regulating protein)
- APOE (apolipoprotein E)
- APOH (apolipoprotein H)
- EDN1 (endothelin 1)
- KNG1 (kininogen 1)
- PF4 (platelet factor 4)
- PROC (protein C, inactivator of coagulation factors Va and VIIIa)
- SERPINE1 (serpin family E member 1)
- SERPINE2 (serpin family E member 2)
- TFPI (tissue factor pathway inhibitor)
- THBD (thrombomodulin)
- TTF2 (transcription termination factor 2)
- VTN (vitronectin)
